Gene list: pank1
Organism: Homo sapiens
Source: Harmonizome dataset GeneRIF Biological Term Annotations
Set type: biological term
Association: gene-biological term associations from literature-supported statements describing functions of genes
Measurement: association by literature curation
pantothenate kinase 1. This gene encodes a member of the pantothenate kinase family. Pantothenate kinases are key regulatory enzymes in the biosynthesis of coenzyme A (CoA). The encoded protein catalyzes the first and rate-limiting enzymatic reaction in CoA biosynthesis and is regulated by CoA through feedback inhibition. Alternatively spliced transcript variants encoding multiple isoforms have been observed for this gene. This gene and an intronic miRNA on the same strand are co-regulated by the tumor suppressor p53 (see PMID 20833636). [provided by RefSeq, Apr 2011] (NCBI Entrez Gene Database, 53354)

Genes (2):
- PANK1 (pantothenate kinase 1)
- TP53 (tumor protein p53)
